Organism: Drosophila melanogaster
Source: Gene Ontology annotations
Aspect: molecular function
Evidence codes: IBA biological aspect of ancestor; IDA direct assay; IEA electronic annotation

Genes annotated directly (6):
- Snup (Snurportin): enables, IDA PMID:23885126
- snf (sans fille): enables, IDA PMID:20455544
- CG10418 (uncharacterized protein): enables, IBA
- U2A (U2A): enables, IEA; IBA
- Sf3b3 (Splicing factor 3b subunit 3): enables, IBA
- msk (moleskin): enables, IDA PMID:23885126

GO term: U2 snRNA binding
Binding to a U2 small nuclear RNA (U2 snRNA).
Identifier: GO:0030620
Parent terms: is a snRNA binding
